# cel-miR-49

Organism: Caenorhabditis elegans
Source: TargetScan Worm 6.2
Method: predicted from conserved seed matches in 3' UTRs; 8mer sites are usually the strongest, then 7mer-m8 and 7mer-A1

Predicted targets with a conserved site (97):
vps-8 madf-5 rabr-1 ptr-25 snf-1 tsp-14 cdh-4 cap-2 Y48G8AL.13 C06E7.2 cdh-8 F42H10.3 aps-3 ztf-6 T24B8.4 cas-1 ncl-1 cdh-5 idi-1 esterase hgrs-1 F53B3.5 pxn-1 mrp-7 T07C4.3
mrck-1 T28D6.4 ATPase fli-1 scc-2 pigo-1 dsh-1 dnbp-1 lap-2 fzo-1 wrt-9 hst-2 atg-4.2 rib-2 R06F6.8 miro-1 rab-11.1 zag-1 dnj-8 C15C8.4 R06A10.1 W01C9.1 mig-38 unc-52 ubc-7
ctn-1 ptrn-1 unc-132 ZK1067.4 somi-1 cpg-18 egl-19 pat-2 aat-6 unc-97 F01D5.10 ced-1 let-805 sem-5 F10G8.8 cup-5 nssp-76 inx-1 trpp-12 pat-6 kpc-1 sem-4 lat-2 mnr-1 sqd-1
sax-3 pign-1 tag-275 R07B1.9 unc-79 scav-3 bus-6 math-33 rsu-1 pat-3 F35A5.1 mics-1 cab-1 T04B8.5 C54E4.4 C06G1.5 phosphatase cdka-1 ptp-1 pqn-73 gex-2 rme-8
